# WAY-335256

Organism: Homo sapiens
Source: Probes & Drugs

Targets (4):
- L3MBTL1 (L3MBTL histone methyl-lysine binding protein 1): biochemical pActivity 5.2
- FTL (ferritin light chain): biochemical pActivity 4.5
- RORC (RAR related orphan receptor C): biochemical pActivity 4.45
- LMNA (lamin A/C): biochemical pActivity 4.8
